# cell chemotaxis

Organism: Caenorhabditis elegans
Source: Gene Ontology annotations
Aspect: biological process
Evidence codes: IBA biological aspect of ancestor

The directed movement of a motile cell guided by a specific chemical concentration gradient. Movement may be towards a higher concentration (positive chemotaxis) or towards a lower concentration (negative chemotaxis).

Genes annotated directly (3):
- ced-10 (Ras-related protein ced-10): involved in, IBA
- rac-2 (Ras-related protein rac-2): involved in, IBA
- Y71H2AM.12 (Ras-related protein Rab-18): involved in, IBA

Identifier: GO:0060326
Parent terms: is a chemotaxis; is a cell migration; part of cellular response to chemical stimulus
